Organism: Homo sapiens
Source: DisGeNET, all sources
Class: Mental or Behavioral Dysfunction

Score 0.3 or more (21):
- SLC6A3 (solute carrier family 6 member 3)
- ADORA2A (adenosine A2a receptor)
- AKT1 (AKT serine/threonine kinase 1)
- CALR (calreticulin)
- CAMK2B (calcium/calmodulin dependent protein kinase II beta)
- ACE (angiotensin I converting enzyme)
- ESR1 (estrogen receptor 1)
- GCLM (glutamate-cysteine ligase modifier subunit)
- GRM2 (glutamate metabotropic receptor 2)
- GSTP1 (glutathione S-transferase pi 1)
- HTR1A (5-hydroxytryptamine receptor 1A)
- HTR6 (5-hydroxytryptamine receptor 6)
- NPY1R (neuropeptide Y receptor Y1)
- OPRM1 (opioid receptor mu 1)
- PHB1 (prohibitin 1)
- SNCA (synuclein alpha)
- SOD2 (superoxide dismutase 2)
- RGS9 (regulator of G protein signaling 9)
- PICK1 (protein interacting with PRKCA 1)
- HPGDS (hematopoietic prostaglandin D synthase)
- DTNBP1 (dystrobrevin binding protein 1)

Score 0.1 to 0.3 (1):
DRD2

Score below 0.1, mostly text-mined (1):
COMT

Disease: Psychoses, Drug
UMLS: C0033937
